Organism: Escherichia coli K-12 MG1655
Source: iModulonDB, dataset precise815
Method: independent component analysis of an RNA expression compendium
Expression variance explained: 0.10%

Member genes:
- putA (b1014): fused DNA-binding transcriptional repressor/proline dehydrogenase/1-pyrroline-5-carboxylate dehydrogenase PutA [Transcription]
- paaZ (b1387): oxepin-CoA hydrolase/3-oxo-5,6-dehydrosuberyl-CoA semialdehyde dehydrogenase [Energy production and conversion]
- paaA (b1388): phenylacetyl-CoA 1,2-epoxidase, monooxygenase subunit [Function unknown]
- paaB (b1389): phenylacetyl-CoA 1,2-epoxidase subunit B [Secondary metabolites biosynthesis, transport, and catabolism]
- paaC (b1390): phenylacetyl-CoA 1,2-epoxidase, structural subunit [Function unknown]
- paaD (b1391): phenylacetate degradation protein [Replication, recombination and repair]
- paaE (b1392): phenylacetyl-CoA 1,2-epoxidase, reductase subunit [Energy production and conversion]
- paaF (b1393): putative 2,3-dehydroadipyl-CoA hydratase [Lipid transport and metabolism]
- paaG (b1394): putative ring 1,2-epoxyphenylacetyl-CoA isomerase (oxepin-CoA forming) [Lipid transport and metabolism]
- melB (b4120): melibiose:H(+)/Na(+)/Li(+) symporter [Inorganic ion transport and metabolism]

iModulon: PaaX iModulon
Regulator: IHF and Crp and PaaX
Category: Carbon Metabolism
Overlap with the known regulon: precision 80%, recall 67%
